Gene list: SOS-mediated signalling
Species: Homo sapiens
Database: Harmonizome dataset Reactome Pathways
Link: http://www.reactome.org/PathwayBrowser/#/R-HSA-112412
Set type: pathway
Association: protein-pathway associations from curated pathways
Measurement: association by literature curation

Genes (21):
CDK1, GRB2, HRAS, IL6, IL6R, IL6ST, IRS1, IRS2, JAK1, JAK2, KRAS, MAP2K1, MAP2K2, MAPK1, MAPK3, NRAS, PTPN11, RAF1, SOS1, TYK2, YWHAB
